trans-synaptic protein complex
Gallus gallus, Gene Ontology annotations

A protein complex that spans the synaptic cleft and has parts in both the pre- and post-synaptic membranes.

Identifier: GO:0098820
Parent terms: is a protein-containing complex
Aspect: cellular component
Evidence codes: IBA biological aspect of ancestor; IEA electronic annotation

Genes annotated directly (2):
- NRXN1 (neurexin 1): part of, IBA
- NRXN3 (neurexin 3): part of, IBA

Genes annotated directly: part of, IEA (5):
CBLN1, LGI1, ADAM23, EGFLAM, CBLN2
